Organism: Xenopus laevis
Source: Alliance of Genome Resources disease annotations
Evidence codes: IEA electronic annotation

Associated genes (2):
- nr5a1.S (nuclear receptor subfamily 5 group A member 1 S homeolog): implicated via orthology, IEA based on NR5A1 (Hsa)
- nr5a1.L (nuclear receptor subfamily 5 group A member 1 L homeolog): implicated via orthology, IEA based on NR5A1 (Hsa)

Disease: 46,XX sex reversal 4
A 46,XX sex reversal that has material basis in heterozygous mutation in the NR5A1 gene on chromosome 9q33.3.
Identifier: DOID:0111764
Synonyms: SRXX4
Parent terms: is a autosomal dominant disease; is a 46,XX sex reversal
